Organism: Homo sapiens
Source: Enrichr library Rummagene signatures
Set type: gene sets mined from supplementary tables of open-access papers
Resource: https://rummagene.com/

Labelled up (13):
EGR2, HLA-DRB1, EGR1, HLA-DRB4, PRG3, KIAA0319L, MTUS1, FOSB, HLA-DRB5, ADAMTS20, IL1B, EGR3, HLA-DRB3

Set: PMC9217787-main.nxml--Up-regulated Genes
Study: PMC9217787
